Organism: Sus scrofa
Source: miEAA, miRBase Cluster precursor

microRNAs (2):
- ssc-mir-133b
- ssc-mir-206

microRNA set: chr7 52426445 52430369
